# ZNF517 (zinc finger protein 517)

Organism: Homo sapiens
Source: ChEA3 tissue library, liver
Content: genes co-expressed with the factor in samples of this tissue

Co-expressed genes (300):
FGFR4, ZNF696, TSNARE1, ZFTRAF1, UCKL1, GLI4, GPAA1, SCRIB, PUF60, ASB16, ADCK5, RNF31, CPSF1, FBXL6, SLC12A9, SACK1H, LZTR1, ZNF335, GSDMD, TOP1MT, VPS28, FAM222A, RNPEPL1, PARP10, TAB1,
SHARPIN, AMDHD2, B4GALNT4, PLEKHB1, RP11-514P8.6, SNORC, ASLP1, HSF1, SPATC1, IGSF8, ZNF512B, BOP1, ZNF219, TRMT2A, IDUA, PCED1A, PPP1R16A, HDAC10, ZNF76, PLA2G6, MAP3K11, RING1, ZFP41, ZNF707, XAB2,
CTDSP1, ZBTB22, KLHL22, TTYH1, ZNF282, E4F1, TSC2, OBSL1, HDAC5, INO80B, LTBP3, GPS1, GIGYF1, SH3BP5L, PCBP4, PPIL2, MARK4, NECAB3, LEMD2, C20orf204, ANO8, ZNF768, FAAP100, TAOK2, CLK2,
POLRMT, BTBD2, GRINA, ABHD16B, KIFC2, PRPF6, PPP6R2, TJAP1, CEP131, SLC38A10, RTEL1, RECQL5, CTB-50L17.10, PLOD3, LINGO1, NRBP2, PTPN23, SAMD10, CLDN15, FBXW4, TIGD5, ARHGEF11, LMF2, MYH14, SEMA3G,
ZNF687, PATZ1, INO80E, INTS11, APH1A, CAPN10, ABCD1, DDRGK1, LRRC45, FGFR3, EEF1D, MIB2, CXXC1, EHMT2, BRF1, MPZ, MEN1, ZC3H3, MED24, CCHCR1, RABEP2, DHX34, MROH1, PPP1R12C, HSPB1,
OPLAH, KCNC3, FGFRL1, VMAC, ENTREP3, ZNF444, RNF208, RTKN, ZBTB7B, RFNG, LRP3, COL18A1, SUGP1, SIX5, LSM14B, ABCC10, ING5, ZNF784, PACS2, DVL1, TBL3, BAG6, CC2D1A, NFKBIL1, SH3GL1P3,
FRS3, PPP1R37, GAA, IRF3, THEM6, BAP1, DUS1L, GLMP, WDR97, SLC35E1P1, PTOV1, STX10, ZNF580, ZNF358, KLHL17, WNK2, D2HGDH, RPAP1, RASSF4, HGH1, GMPPA, RETREG2, RP11-529A4.5, MXD4, QARS,
PLXNB1, SOX13, B3GAT3, ZNF467, USP19, BICRA, RHBDD3, EPN1, DGKQ, DPM3, PYGO2, PFKL, PRX, ARFRP1, GDPD5, VARS2, TNRC18, PCSK4, AIFM3, APBA3, PPFIA3, COL27A1, C1orf35, LRRC14, RP11-206P5.2,
MED15, FASTK, HDAC11, STK25, AP5Z1, TELO2, DGCR2, DNAJB2, RXRB, CACTIN, ATG4B, DYRK1B, FOXP4, PCYT2, GHDC, QRICH2, FZR1, TBC1D22A, NCKIPSD, AGAP3, RBCK1, CROCC, STX4, CHST13, SH2B1,
DHX16, CCDC71, ZFPL1, SLC27A3, KRABD3, ZBTB12, ZNF787, RPL28, BICDL1, SLC38A12, WIZ, ALDH16A1, UNKL, TMUB1, CAPN15, IFFO1, DCTN1, OGFR, SLC26A6, GMEB2, RP13-279N23.2, CABIN1, MBD3, MED16, TUBGCP6,
ATF6B, STK11IP, AKT2, ZNF783, YJU2B, CRTC1, ZNF646, GGA1, CUL7, NPM2, CTD-2192J16.22, FBF1, TEAD3, ZNF775, PIDD1, ZNF497, DDX41, KAT2A, ETV4, TSSK6, RP4-800G7.2, SMO, SLC19A1, SART1, BRAT1,
TMEM94, RTEL1-TNFRSF6B, RAB11FIP4, PSMD4, NLRX1, VPS16, KLHDC3, SLC27A1, ABCB8, ZNF213, UNK, CORO1B, ZNF251, MGRN1, ARSA, ALG12, PRPF40B, C11orf68, HOXD4, CCDC124, LYNX1, VPS51, SNX15, SOX12, LZTS2
